Organism: Mus musculus (genes given as human orthologs)
Source: Harmonizome dataset MPO Gene-Phenotype Associations
Set type: phenotype
Association: gene-phenotype associations from phenotyping studies of knockout mice
Measurement: association by various assays depending on phenotype

Genes (80):
- ABCA1 (ATP binding cassette subfamily A member 1)
- ADAM17 (ADAM metallopeptidase domain 17)
- ADAMTS6 (ADAM metallopeptidase with thrombospondin type 1 motif 6)
- AP2B1 (adaptor related protein complex 2 subunit beta 1)
- ATP2A2 (ATPase sarcoplasmic/endoplasmic reticulum Ca2+ transporting 2)
- BAZ1B (bromodomain adjacent to zinc finger domain 1B)
- CASQ2 (calsequestrin 2)
- CAV1 (caveolin 1)
- CAV3 (caveolin 3)
- CHGA (chromogranin A)
- CKM (creatine kinase, M-type)
- CKMT2 (creatine kinase, mitochondrial 2)
- CNOT3 (CCR4-NOT transcription complex subunit 3)
- COX7A1 (cytochrome c oxidase subunit 7A1)
- CSRP3 (cysteine and glycine rich protein 3)
- DNAH11 (dynein axonemal heavy chain 11)
- DNAH5 (dynein axonemal heavy chain 5)
- EGFR (epidermal growth factor receptor)
- EPO (erythropoietin)
- FKBP1B (FKBP prolyl isomerase 1B)
- FOXJ1 (forkhead box J1)
- GAA (alpha glucosidase)
- GATA5 (GATA binding protein 5)
- GLA (galactosidase alpha)
- HDAC9 (histone deacetylase 9)
- HEY2 (hes related family bHLH transcription factor with YRPW motif 2)
- HMGA1 (high mobility group AT-hook 1)
- HRAS (HRas proto-oncogene, GTPase)
- HSPB8 (heat shock protein family B (small) member 8)
- IDUA (alpha-L-iduronidase)
- IER3 (immediate early response 3)
- INS (insulin)
- IRX4 (iroquois homeobox 4)
- ITGB3 (integrin subunit beta 3)
- KLF15 (KLF transcription factor 15)
- LAMA4 (laminin subunit alpha 4)
- LDB3 (LIM domain binding 3)
- LEP (leptin)
- LEPR (leptin receptor)
- LOX (lysyl oxidase)
- LRP2 (LDL receptor related protein 2)
- MAPK7 (mitogen-activated protein kinase 7)
- MB (myoglobin)
- MUS81 (MUS81 structure-specific endonuclease subunit)
- MYBPC3 (myosin binding protein C3)
- MYH6 (myosin heavy chain 6)
- MYL2 (myosin light chain 2)
- MYLK3 (myosin light chain kinase 3)
- NCOR1 (nuclear receptor corepressor 1)
- NDST1 (N-deacetylase and N-sulfotransferase 1)
- NDUFS6 (NADH:ubiquinone oxidoreductase subunit S6)
- NEDD4L (NEDD4 like E3 ubiquitin protein ligase)
- NOS1 (nitric oxide synthase 1)
- NOS3 (nitric oxide synthase 3)
- NPPA (natriuretic peptide A)
- PDLIM5 (PDZ and LIM domain 5)
- PFKM (phosphofructokinase, muscle)
- PKD1 (polycystin 1, transient receptor potential channel interacting)
- PLA2G4A (phospholipase A2 group IVA)
- PLAT (plasminogen activator, tissue type)
- PLAU (plasminogen activator, urokinase)
- PNPLA2 (patatin like domain 2, triacylglycerol lipase)
- PTPN11 (protein tyrosine phosphatase non-receptor type 11)
- RAF1 (Raf-1 proto-oncogene, serine/threonine kinase)
- RNLS (renalase, FAD dependent amine oxidase)
- ROBO1 (roundabout guidance receptor 1)
- RYR2 (ryanodine receptor 2)
- SLC8A1 (solute carrier family 8 member A1)
- SMTN (smoothelin)
- SOS1 (SOS Ras/Rac guanine nucleotide exchange factor 1)
- TAL1 (TAL bHLH transcription factor 1, erythroid differentiation factor)
- TERC (telomerase RNA component)
- THBS4 (thrombospondin 4)
- TIMP4 (TIMP metallopeptidase inhibitor 4)
- TRIM63 (tripartite motif containing 63)
- TRPM2 (transient receptor potential cation channel subfamily M member 2)
- TTN (titin)
- VAV2 (vav guanine nucleotide exchange factor 2)
- VAV3 (vav guanine nucleotide exchange factor 3)
- VDR (vitamin D receptor)

Set: increased heart left ventricle size
greater than average size of the left ventricle (Mammalian Phenotype Ontology, MP_0010579)
Link: http://www.informatics.jax.org/searches/Phat.cgi?id=MP:0010579
